Organism: Arabidopsis thaliana
Source: Plant Cistrome DAP-seq (O'Malley et al. 2016)
Assay: DAP-seq on PCR-amplified, unmethylated leaf genomic DNA
Peaks: 598
Target rule: peak summit from 1,000 bp upstream to 200 bp downstream of the gene start

Genes with a peak near their start (155):
ABCI17, AT1G02410, AT1G04670, AT1G04930, AT1G04945, AT1G05136, AT1G08160, AT1G12050, AT1G17860, AT1G20290, AT1G20880, AT1G21160, AT1G22860, AT1G25240, AT1G26100, AT1G28281, AT1G32290, AT1G43245, AT1G60525, AT1G62333, AT1G67785, AT1G67792, AT1G68500, AT1G70050, AT1G72810,
AT1G78265, AT2G01010, AT2G01020, AT2G01021, AT2G01023, AT2G03420, AT2G05500, AT2G06906, AT2G08986, AT2G13422, AT2G13440, AT2G14255, AT2G15000, AT2G16340, AT2G16586, AT2G24545, AT2G24780, AT2G36130, AT2G36570, AT2G37580, AT2G37585, AT2G41760, AT2G44255, AT2G46630, AT3G01060,
AT3G01961, AT3G02330, AT3G06180, AT3G06470, AT3G07300, AT3G08820, AT3G13280, AT3G22980, AT3G23450, AT3G23460, AT3G26350, AT3G27420, AT3G28200, AT3G29300, AT3G41762, AT3G41979, AT3G42148, AT3G42150, AT3G44950, AT3G55540, AT3G55795, AT3G63095, AT4G00890, AT4G02760, AT4G03820,
AT4G10740, AT4G12500, AT4G14301, AT4G15820, AT4G22350, AT4G22485, AT4G27745, AT4G30845, AT4G31210, AT4G31980, AT4G33540, AT4G33625, AT4G38370, AT4G38760, AT5G02815, AT5G03010, AT5G10340, AT5G11980, AT5G11990, AT5G14530, AT5G35100, AT5G44306, AT5G44540, AT5G45590, AT5G46730,
AT5G48360, AT5G49110, AT5G52780, AT5G53340, AT5G58030, AT5G59732, AT5G63000, AT5G64816, ATCHX8, ATRER1C1, ATS1, BPM2, COL3, CRR41, CSD2, CXIP2, CYCD3;1, CYP71A28, CYP79F2, CYP81F3, DOT1, EMB3113, ENODL16, EX1, FIS1B,
FLA12, FLA13, G-TMT, GAS41, GNA1, GulLO1, KUP5, LFR, LSU1, MAML-4, MCT2, MEE44, MUB4, MYB105, OEP37, PERK14, PERK7, PPR336, PSB27, PYR6, RUL1, SBPASE, SDIR1, SNL4, SVR1,
TBL42, TCP8, Tic20-I, TRP1, WRKY27

Regulon: 3XHMGBOX1 binding targets
Family: HMG
GEO sample: GSM1925340
